# biotin--[biotin carboxyl-carrier protein] ligase activity

Organism: Candida tropicalis MYA-3404
Source: Gene Ontology annotations
Aspect: molecular function
Evidence codes: IEA electronic annotation

Catalysis of the reaction: ATP + biotin + L-lysyl-[protein] = AMP + diphosphate + H+ + N(6)-biotinyl-L-lysyl-[protein].

Genes annotated directly (1):
- CTRG_05783 (biotin--): enables, IEA

Identifier: GO:0004077
Synonyms: biotin-protein ligase activity
Parent terms: is a ligase activity, forming carbon-nitrogen bonds; is a catalytic activity, acting on a protein
